# G1/S Phase Transition

Organism: Homo sapiens
Source: Enrichr library Elsevier Pathway Collection
Set type: genes taking part in a curated pathway
Resource: http://www.transgene.ru/disease-pathways/

Genes (34):
AKT1, ATAD2, CCNA1, CCNA2, CCNB1, CCND1, CCNE1, CCNE2, CCNH, CDC25A, CDK2, CDK4, CDK6, CDK7, CDKN1A, CDKN1B, CDKN1C, CHAF1A, CKS1B, CUL1, E2F3, FOXM1, HELLS, MNAT1, MYBL2,
MYC, RAD54L, RB1, RBL2, RBX1, SKP1, SKP2, TFDP1, TFDP2
